NCIH2122
Homo sapiens, Harmonizome dataset CCLE Cell Line Gene CNV Profiles

Set type: cell line
Association: gene-cell line associations by copy number variation of gene across cell lines
Measurement: copy number variation by microarray

High copy number (421):
ZMYM6, SFPQ, CSMD2, SMIM12, INPP5B, SPOCD1, C1orf94, TMEM35B, DLGAP3, LOC653160, ZMYM4, RUMY4, ANKRD20A12P, PPIAL4G, SRGAP2B, GRIK3, HCRTR1, CCSAP, YRDC, MANEAL, C1orf122, MTF1, GJA9, GJA9-MYCBP, RHBDL2,
LINC01226, LDC1P, JMJD7, JMJD7-PLA2G4B, PLA2G4B, PLA2G4D, PLA2G4E, MIR4310, MAPKBP1, EHD4, MIR383, EXD1, OIP5, CHP1, OIP5-AS1, NUSAP1, NDUFAF1, MIR627, TMEM87A, LRRC57, HAUS2, EMBP1, SNAP23, ITPKA, MIR626,
TYRO3, LTK, SPTBN5, MGA, RTF1, VPS39, GANC, PLA2G4F, CAPN3, STARD9, ZNF106, SF3A3, RPAP1, CDCA8, AIRIM, LOC646214, INO80, CXADRP2, DLL4, NR3C2, COPS2, NDUFAF4P1, MIR4716, CTXN2, SLC12A1,
SECISBP2L, DNALI1, GNL2, DUT, SIRPB1, CHAC1, VPS18, FBN1, SLC24A5, MYEF2, EID1, CEP152, SHC4, SLC12A7, ISL2, TYRO3P, MINDY2, NRG4, FBXO22-AS1, FBXO22, DNM1P35, CIMAP1C, MIR4313, HSP90AB4P, GALK2, SLTM,
ZNF280D, FAM81A, GCNT3, GTF2A2, BNIP2, ALDH1A2, TEX9, MNS1, MIR2116, AQP9, LDHAL6B, RNF111, LOC145783, FGF7, DTWD1, TMEM266, ETFA, RSL24D1, NBEAP1, RBPMS2, MIR1272, CCNB2, PIF1, PLEKHO2, FOXB1,
FAM227B, RFX7, MAN2C1, NEIL1, MIR631, COMMD4, GOLGA6D, GOLGA6C, PRMT2IP, ADAM10, SNX33, CSPG4, GOLGA6A, MYO1E, MIR628, IGDCC3, PDCD7, UBAP1L, KBTBD13, CLPX, SPG21, ANKDD1A, CILP, HDC, SLC27A2,
C2CD4A, OAZ2, PCLAF, TRIP4, ZNF609, PIERCE2, MIR1266, GNB5, MTFMT, RASL12, SLC51B, BCL2L10, LOC91450, SH2D7, IDH3A, CIB2, ATP8B4, UBE2Q2, NEDD4, LOC645752, IMP3, LOC283731, UBL7-DT, UBL7, POLR2M,
PPCDC, SCAMP5, ISLR2, ISLR, STRA6, C2CD4B, DNAAF4, PIGB, TCF12, IGDCC4, PARP16, PCAT1, DCAF13P3, AP4E1, SIN3A, SNUPN, TSPAN3, MYO5C, PTPN9, LINC00926, CCPG1, LYSMD2, TMOD2, LEO1, TMOD3,
MAPK6, MGC15885, SNORD16, SNORD18B, RPL4, SNORD18C, SNORD18A, LIPC, MYZAP, GCOM1, TBC1D2B, RAB11A, SEMA7A, LOC729739, CYP11A1, MIR190A, ACSBG1, EDC3, CLK3, ARID3B, SCAMP2, VPS13C, FAM219B, MPI, RPP25,
COX5A, ICE2, CCDC33, DNAAF4-CCPG1, HCN4, RAB27A, HYKK, GABPB1-IT1, MIR4712, GABPB1-AS1, CHRNA5, GABPB1, PSMA4, IREB2, SKIC8, DNAJA4, MIR4311, HEXA-AS1, SCG3, DMXL2, LOC253044, LINGO1, PYGO1, LINC00597, WDR72,
LOC145837, MIR4511, TLE3, MIR629, PSTPIP1, SNAPC5, LINC00593, SCARNA14, CGNL1, DIS3L, LACTB, RPS27L, TIPIN, PRTG, GLDN, TLN2, ONECUT1, MIR4713, TIPE3, CRABP1, CYP19A1, ST20-AS1, ST20-MTHFS, MTHFS, ST20,
NEO1, INTS14, APH1B, PPIB, SNX22, CA12, CYP1A1, SNX1, CYP1A2, LMAN1L, CPLX3, CSK, MIR4513, ULK3, GOLGA8S, CHRNA3, CHRNB4, MAP2K1, DPP8, MINAR1, CTSH, MORF4L1, ADAMTS7, MIR184, USP3-AS1,
RPLP1, FBXL22, KIF23, TMED3, EWSAT1, TMEM202, ARPP19, RCN2, MIR4312, ANP32A-IT1, REC114, NPTN, MYO5A, CORO2B, CD276, INSYN1, TBC1D21, HEXA, SLC24A1, DENND4A, TPM1, RAB8B, SMAD6, C15orf61, IQCH-AS1,
IQCH, LCTL, ZWILCH, USP8, MIR630, FEM1B, ITGA11, ADPGK-AS1, HIGD2B, STOML1, BCL2A1, ARIH1, LINC00927, CIAO2A, CSNK1G1, SPPL2A, TRPM7, MEGF11, LOXL1, LOXL1-AS1, SPESP1, PAQR5, LARP6, THAP10, RASGRF1,
ANKRD34C, LOC646938, ATOSA, DAPK2, AAGAB, ANP32A, CELF6, PKM, PARP6, HMG20A, GOLGA6B, UNC13C, USP3, NR2E3, SENP8, SMAD3, USP50, MYO9A, CALML4, ADPGK, BBS4, GRAMD2A, IL16, STARD5, TMC3,
ANXA2, EID3, GLCE, HERC1, LOC729911, CLN6, SKOR1, FAH, ZFAND6, MIR4514, MESD, TLNRD1, CFAP161, PIAS1, ARNT2, ABHD17C, PEAK1, MAP2K5, MIR549A, LRRC49, CT62, HACD3, CEMIP, SEMA6D, SAXO2,
MEX3B, FAM110C, EFL1, UACA, PML, TXNRD1, CFHR3, CPEB1, AP3B2, LOC338963, LOC283692, LOC283693, SCARNA15, FSD2, WHAMM, AGBL1-AS1, DNM1P41, MIR4515, TM6SF1, HERC2P3

Low copy number (107):
CYYR1, LOC100507391, ZAN, CHTF8, HAS3, THAP11, NUTF2, NRN1L, EDC4, DPEP3, SLC12A4, CTRL, NFATC3, ESRP2, LCAT, PSMB10, PSKH1, UTP4, TANGO6, RANBP10, CENPT, TSNAXIP1, DPEP2, PLA2G15, SLC7A6,
SLC7A6OS, SMPD3, SPINT4, LRP1B, WFDC8, DDX28, DUS2, ZFP90, RSPO2, COL24A1, ACOT11, TESC, PRMT7, ADAMTS1, MIR4759, ADAMTS5, MIR155, LINC00515, MRPL39, GABPA, ATP5PF, CDH1, LINC00158, TRIM49C, RASGEF1C,
MIR155HG, JAM2, CDH3, KLRC2, APP, LOC339622, MYT1, MBP, KIR2DS4, LINC00317, D21S2088E, LINC00308, TIAM1, POTED, LINC00320, TNFRSF19, MIR3156-3, KCNAB1, POLDIP3, LOC100134317, LINC00665, CLYBL, TOMM20, SNORA14B, EFNB2,
ARGLU1, EBF1, MCC, FBXL7, BTG3, C21orf91-OT1, LINC03147, RBPJ, C21orf91, MIRLET7C, MIR99A, MIR125B2, TMPRSS15, CXADR, MOB2, LINC01549, ANKRD20A11P, RASGRP3, LOC100631378, HSPA13, LOC388813, SAMSN1-AS1, RBM11, NRIP1, RRP7BP,
SAMSN1, ABCC13, GBP3, TRMT9B, LIPI, SERHL2, ADCY8
